# N-acetyltransferase activity

Organism: Arabidopsis thaliana
Source: Gene Ontology annotations
Aspect: molecular function
Evidence codes: IBA biological aspect of ancestor; IDA direct assay; IEA electronic annotation; IMP mutant phenotype; ISS sequence or structural similarity

Catalysis of the transfer of an acetyl group to a nitrogen atom on the acceptor molecule.

Genes annotated directly (15):
- AT1G10490 (GNAT acetyltransferase (DUF699)): enables, IEA
- AT1G24040 (Acyl-CoA N-acyltransferases (NAT) superfamily protein): enables, IDA PMID:32633465; IBA
- AT1G26220 (Acyl-CoA N-acyltransferases (NAT) superfamily protein): enables, IDA PMID:32633465; IEA; IBA
- AT1G72030 (Acyl-CoA N-acyltransferases (NAT) superfamily protein): enables, IDA PMID:32633465
- AT2G04845 (Acyl-CoA N-acyltransferases (NAT) superfamily protein): enables, IDA PMID:32633465; IEA
- AT2G06025 (Acyl-CoA N-acyltransferases (NAT) superfamily protein): enables, IDA PMID:32633465; IBA
- AT2G39000 (Acyl-CoA N-acyltransferases (NAT) superfamily protein): enables, IDA PMID:25951519; IDA PMID:32633465; IBA
- AT2G39020 (Acyl-CoA N-acyltransferases (NAT) superfamily protein): enables, IDA PMID:32633465; IBA; IEA
- AT3G57940 (GNAT acetyltransferase (DUF699)): enables, IEA
- AT4G19985 (Acyl-CoA N-acyltransferases (NAT) superfamily protein): enables, IDA PMID:32633465; IBA
- AT4G28030 (Acyl-CoA N-acyltransferases (NAT) superfamily protein): enables, IDA PMID:32633465
- AT5G13780 (Acyl-CoA N-acyltransferases (NAT) superfamily protein): enables, IDA PMID:26184543
- HLS1 (Acyl-CoA N-acyltransferases (NAT) superfamily protein): enables, ISS PMID:8612271
- NATA1 (Acyl-CoA N-acyltransferases (NAT) superfamily protein): enables, IMP PMID:21917546; IBA; IEA
- NSI (nuclear shuttle interacting): enables, IDA PMID:12837950; IDA PMID:32633465; IEA; IBA

Further genes annotated to more specific terms (32):
AT1G03150, AT1G18335, AT1G77540, AT3G24870, AT3G49400, AT3G52100, AT5G11340, AT5G16800, AT5G58450, ATMAK3, ATXR5, ATXR6, CTF7, GAS41, GNA1, GTE6, HAC1, HAC12, HAC2, HAC4, HAC5, HAF01, HAF2, HAG1, HAG2,
HAM1, HAM2, MBD9, MCC1, ROS4, SRT1, SRT2

Identifier: GO:0008080
Parent terms: is a acetyltransferase activity
Child terms with annotated genes: aralkylamine N-acetyltransferase activity (2); glucosamine 6-phosphate N-acetyltransferase activity (1); protein N-acetyltransferase activity (42); tRNA cytidine N4-acetyltransferase activity (2); mRNA cytidine N-acetyltransferase activity (2); 18S rRNA cytidine N-acetyltransferase activity (2)
